Organism: Homo sapiens
Source: Rat Genome Database disease ontology annotations
Evidence codes: IAGP association of genotype and phenotype

Genes annotated directly (3):
- ACTA1 (actin alpha 1, skeletal muscle): IAGP from ClinVar; IAGP from ClinVar PMID:10508519; IAGP from ClinVar PMID:10528865; 32 more
- COL4A1 (collagen type IV alpha 1 chain): IAGP from ClinVar PMID:25741868
- KBTBD13 (kelch repeat and BTB domain containing 13): IAGP from ClinVar PMID:25741868

Disease: Actin-Accumulation Myopathy
Identifier: DOID:9007077
Synonyms: Actin Filament Aggregate Myopathy; Actin Myopathy; Congenital Myopathy with Excess of Thin Filaments
Parent terms: is a congenital structural myopathy
